Organism: Homo sapiens
Source: Harmonizome dataset PFOCR Pathway Figure Associations 2023
Set type: pathway

Genes (12):
- BMP2 (bone morphogenetic protein 2)
- GSC (goosecoid homeobox)
- NODAL (nodal growth differentiation factor)
- RUNX2 (RUNX family transcription factor 2)
- RUNX3 (RUNX family transcription factor 3)
- SMAD1 (SMAD family member 1)
- SMAD2 (SMAD family member 2)
- SMAD3 (SMAD family member 3)
- SMAD5 (SMAD family member 5)
- TFE3 (transcription factor binding to IGHM enhancer 3)
- TLX2 (T cell leukemia homeobox 2)
- VDR (vitamin D receptor)

Gene list: PMC2853417__F5
Differentially expressed genes in the TGFB signaling pathway (Pathway Figure Optical Character Recognition, )
Study: PMC2853417
Link: https://pfocr.wikipathways.org/figures/PMC2853417__F5.html
